GO term: sulfate adenylyltransferase (ADP) activity
Species: Arabidopsis thaliana
Database: Gene Ontology annotations
Description: Catalysis of the reaction: ADP + H+ + sulfate = 5'-adenylyl sulfate + phosphate.
Identifier: GO:0004780
Synonyms: ADP:sulfate adenylyltransferase activity; sulphate adenylyltransferase (ADP) activity
Parent terms: is a sulfate adenylyltransferase activity
Aspect: molecular function
Evidence codes: IDA direct assay; IEA electronic annotation

Genes annotated directly (1):
- HINT4 (histidine triad nucleotide-binding 4): enables, IDA PMID:19896942; IEA
